Organism: Gallus gallus
Source: Gene Ontology annotations
Aspect: biological process
Evidence codes: IEA electronic annotation

Genes annotated directly (3):
- A0A8V0ZX85: involved in, IEA
- CLDN10 (claudin 10): involved in, IEA
- FXYD6: involved in, IEA

Further genes annotated to more specific terms (130):
- A0A8V0X7R9
- A0A8V1A1B4
- ABCB1LA (ATP-binding cassette, sub-family B (MDR/TAP), member 1-like A)
- ACTN2 (actinin alpha 2)
- AFG3L2 (AFG3 like matrix AAA peptidase subunit 2)
- AHCYL1 (adenosylhomocysteinase like 1)
- AKAP6 (A-kinase anchoring protein 6)
- ANK2 (ankyrin 2)
- ANO6 (anoctamin 6)
- ANXA2 (annexin A2)
- ATP1B1 (ATPase Na+/K+ transporting subunit beta 1)
- ATP1B3 (ATPase Na+/K+ transporting subunit beta 3)
- ATP8B1 (ATPase phospholipid transporting 8B1)
- B2M (beta-2-microglobulin)
- BANK1 (B-cell scaffold protein with ankyrin repeats 1)
- CACNA1C (calcium voltage-gated channel subunit alpha1 C)
- CACNA1D (calcium voltage-gated channel subunit alpha1 D)
- CACNA2D1 (calcium voltage-gated channel auxiliary subunit alpha2delta 1)
- CACNB2 (calcium voltage-gated channel auxiliary subunit beta 2)
- CACNG1 (calcium voltage-gated channel auxiliary subunit gamma 1)
- CALHM1 (calcium homeostasis modulator 1)
- CALM1 (calmodulin 1)
- CALM2 (calmodulin 2)
- CALML3 (calmodulin like 3)
- CAPN3 (calpain 3)
- CASQ2 (calsequestrin 2)
- CASR (calcium sensing receptor)
- CAV1 (caveolin 1)
- CAV3 (caveolin 3)
- CBARP (CACN beta subunit associated regulatory protein)
- CEMIP (cell migration inducing hyaluronan binding protein)
- CHP1 (calcineurin like EF-hand protein 1)
- CLIC2 (chloride intracellular channel 2)
- COMMD1 (copper metabolism domain containing 1)
- CTNNB1 (catenin beta 1)
- DLG1 (discs large MAGUK scaffold protein 1)
- DMD (dystrophin)
- DMXL2 (Dmx like 2)
- DPP10 (dipeptidyl peptidase like 10)
- EFHB (EF-hand domain family member B)
- EGF (epidermal growth factor)
- F2RL3 (F2R like thrombin/trypsin receptor 3)
- FHL1 (four and a half LIM domains 1)
- FKBP1A (FK506 binding protein 1A)
- FYN (FYN proto-oncogene, Src family tyrosine kinase)
- GABRE (gamma-aminobutyric acid type A receptor gamma3 subunit)
- GCG (glucagon)
- GPD1L (glycerol-3-phosphate dehydrogenase 1 like)
- GPER1 (G protein-coupled estrogen receptor 1)
- GRAMD2 (GRAM domain containing 2)
- GRIN3B (glutamate ionotropic receptor NMDA type subunit 3B)
- GSTO2 (glutathione S-transferase omega 2)
- HEPH (hephaestin)
- HOMER1 (homer scaffolding protein 1)
- HOMER2 (homer scaffolding protein 2)
- INPP5K (inositol polyphosphate-5-phosphatase K)
- ISCU (iron-sulfur cluster assembly enzyme)
- KCNAB1 (potassium voltage-gated channel subfamily A member regulatory beta subunit 1)
- KCNAB2 (potassium voltage-gated channel subfamily A regulatory beta subunit 2)
- KCNE1 (potassium voltage-gated channel subfamily E regulatory subunit 1)
- KCNE2 (potassium voltage-gated channel subfamily E regulatory subunit 2)
- KCNE5 (potassium voltage-gated channel subfamily E regulatory subunit 5)
- KCNG2 (potassium voltage-gated channel modifier subfamily G member 2)
- KCNG3 (potassium voltage-gated channel modifier subfamily G member 3)
- KCNG4 (potassium voltage-gated channel modifier subfamily G member 4)
- KCNH2 (potassium voltage-gated channel subfamily H member 2)
- KCNIP2 (potassium voltage-gated channel interacting protein 2)
- KCNIP3 (potassium voltage-gated channel interacting protein 3)
- KCNIP4 (potassium voltage-gated channel interacting protein 4)
- KCNJ1 (potassium inwardly rectifying channel subfamily J member 1)
- KCNK16 (potassium two pore domain channel subfamily K member 16)
- KCNQ1 (potassium voltage-gated channel subfamily Q member 1)
- KCNS1 (potassium voltage-gated channel modifier subfamily S member 1)
- KCNS2 (potassium voltage-gated channel modifier subfamily S member 2)
- KIF5B (kinesin family member 5B)
- LGALS3 (galectin 3)
- LOC107050773 (uncharacterized LOC107050773)
- LOC395944 (voltage-gated sodium channel SNS)
- MMP9 (matrix metallopeptidase 9)
- MYLK (myosin light chain kinase)
- NEDD4 (NEDD4 E3 ubiquitin protein ligase)
- NEDD4L (NEDD4 like E3 ubiquitin protein ligase)
- NEK4 (NIMA related kinase 4)
- NKAIN1 (Na+/K+ transporting ATPase interacting 1)
- NKAIN2 (Na+/K+ transporting ATPase interacting 2)
- NKAIN3 (Na+/K+ transporting ATPase interacting 3)
- NKAIN4 (Na+/K+ transporting ATPase interacting 4)
- NKX2-5 (NK2 homeobox 5)
- NOS1 (nitric oxide synthase 1)
- ORAI1 (ORAI calcium release-activated calcium modulator 1)
- OSR1 (odd-skipped related transciption factor 1)
- P2RX4 (purinergic receptor P2X 4)
- P2RX7 (purinergic receptor P2X 7)
- PACSIN3 (protein kinase C and casein kinase substrate in neurons 3)
- PCSK9 (proprotein convertase subtilisin/kexin type 9)
- PDGFRB (platelet derived growth factor receptor beta)
- PLCG1 (phospholipase C gamma 1)
- PLN (phospholamban)
- PLPP4 (phospholipid phosphatase 4)
- PRKCE (protein kinase C epsilon)
- PSEN2 (presenilin 2)
- PTK2B (protein tyrosine kinase 2 beta)
- PTPN3 (protein tyrosine phosphatase, non-receptor type 3)
- RYR2 (ryanodine receptor 2)
- SARAF (store-operated calcium entry associated regulatory factor)
- SCN4B (sodium voltage-gated channel beta subunit 4)
- SELENON (selenoprotein N)
- SESTD1 (SEC14 and spectrin domain containing 1)
- SLC30A1 (solute carrier family 30 member 1)
- SLC30A6 (solute carrier family 30 member 6)
- SLC31A2 (solute carrier family 31 member 2)
- SLC8B1 (solute carrier family 8 member B1)
- SNTA1 (syntrophin alpha 1)
- SPG7 (SPG7, paraplegin matrix AAA peptidase subunit)
- STC1 (stanniocalcin 1)
- STIM2 (stromal interaction molecule 2)
- STK39 (serine/threonine kinase 39)
- STOM (stomatin)
- TESC (tescalcin)
- THY1 (Thy-1 cell surface antigen)
- TMEM38A (transmembrane protein 38A)
- TRDN (triadin)
- TRPC3 (transient receptor potential cation channel subfamily C member 3)
- TRPV2 (transient receptor potential cation channel subfamily V member 2)
- WFS1 (wolframin ER transmembrane glycoprotein)
- WNK1 (WNK lysine deficient protein kinase 1)
- WNK2 (WNK lysine deficient protein kinase 2)
- WNK4 (WNK lysine deficient protein kinase 4)
- YWHAE (tyrosine 3-monooxygenase/tryptophan 5-monooxygenase activation protein epsilon)
- YWHAH (tyrosine 3-monooxygenase/tryptophan 5-monooxygenase activation protein eta)

GO term: regulation of monoatomic ion transport
Any process that modulates the frequency, rate or extent of the directed movement of charged atoms or small charged molecules into, out of or within a cell, or between cells, by means of some agent such as a transporter or pore.
Identifier: GO:0043269
Parent terms: is a regulation of transport
Regulates: regulates monoatomic ion transport
Child terms with annotated genes: regulation of metal ion transport (120); regulation of monoatomic ion transmembrane transport (86); positive regulation of monoatomic ion transport (49); negative regulation of monoatomic ion transport (30); regulation of monoatomic anion transport (4)
